Organism: Mus musculus
Source: Enrichr library Allen Brain Atlas
Set type: genes expressed above or below the brain average in a brain structure
Resource: http://www.brain-map.org/

Up-regulated or higher (301):
SLC22A25, C10ORF82, LOC102723899, Lyz1, Acot8, Ccr2, Hephl1, Col1a1, Zp3, Slamf6, Colec12, Sh2d1a, Ephx2, C15ORF40, Serpind1, Gpr141, Slc22a8, Galnt5, Fyco1, P2rx1, Lrrc19, Calcrl, Atf7, Ackr5, Lrrc39,
Nid1, Nrl, Diaph3, Gbp6, Rhbg, Vtn, C5ORF46, Uaca, Nyx, Prdm6, Rgs16, Gk, Cel, Tmem150b, Aspg, Gjb3, Adgrf4, Hipk4, Garin1b, Cnmd, Pask, Srgap1, Zkscan17, CSHL1, Mustn1,
Ccdc17, Cdh19, Cop1, Alox12, Myocd, Vwf, Prr9, Cysltr2, Or52i2, Nt5c2, Scarf2, C1ORF111, Wnt3a, Higd1c, Fam180a, Slc6a20b, Slc7a11, Clec4g, Ly86, Caprin2, C1ORF68, Or11h6, Il1rl1, Rnf135, Unc45b,
Gcm1, Scaf11, Slc25a45, Mfap5, Magee2, Cpsf4l, Zbtb6, Slc30a1, Plin1, Igf2, Styxl2, Nr1h3, Micall2, Adcy10, Zfp691, Unc13c, C7ORF62, Dtna, Gjc1, Pkia, Opn4, Sema3f, Slc6a13, Edn1, Adgrf5,
Tmprss11d, Nr2e3, Angptl2, Slitrk6, Pdcd1lg2, Gli3, Mad2l1, Pabpc4l, Nr3c2, Pgm5, Slc6a18, Bnipl, Or2t1, Foxh1, Dkk1, Efcab7, Rpp40, Chdh, Kcnk7, Gpr33, Prf1, ZNF658, Hp, Ctsc, Ppp1r42,
Phex, Slc38a11, Ms4a13, Ube2l6, Krt8, C1ORF185, Tomm40l, Irf7, Grp, Abca9, Ybey, Notch3, Ppp1r27, ZNF35, Zc3h7b, Igfbp7, Ces4a, Clec12a, Palld, Efemp1, Angptl3, Wdr38, Mxra8, Serping1, Lama1,
Il10, Smoc1, Serpinb13, Bcas1, Septin10, Fn1, Sytl3, Etv2, OR8H1, Ighmbp2, Ugt1a1, Isyna1, Mtm1, Arhgap28, Bmal2, Arr3, Sparc, Actl9, Six5, Axl, Gata5, Slc16a3, Fbn1, Mis18bp1, Stk33,
Ptpn3, Sh3tc2, Cavin4, Btn2a2, Ell3, Dapl1, Taar9, C8ORF76, Amn, Hormad1, Txk, Edaradd, Lcn6, Foxd1, Itm2a, Dsg4, Ptpn6, Arsi, Fzd2, Efna2, Bche, Pwwp3b, Vcl, Grxcr1, Tdrd5,
Ugt3a1, Tnnt1, Fcgrt, Or4d5, Dpy19l4, Vcam1, Nfyc, Tmem171, Slc2a4, Tap2, Adamtsl1, Slc30a8, Creb5, Acsm5, Or1m1, Plekhg1, Triml1, Itgb7, Stab1, Myl9, Or4k2, Zpld1, Vps18, Teddm1a, Slc29a1,
Nr1h4, Cd93, Vsig8, Ugt2a1, Tnfrsf1a, Cip2a, Nat8, Nfkbil1, Mrc1, Klhl25, Ovca2, Alox15, Itgb2, Slc6a12, Zfp580, Il1r1, Fam110c, Il12rb2, Slc43a1, Col1a2, Glrx2, Nxt2, Lgsn, Cdc14b, Tacc3,
Slc22a13, Slc13a3, Hdac10, Lat, Rassf7, Rnf111, Asf1a, Myom1, Pkdrej, Amigo3, Rag1, Wtip, Tcf7l2, Prss58, Tmem181a, Myl2, Thbd, Aurkc, Ddx4, Ildr1, Olfm4, Chsy1, Btc, Rhcg, Knl1,
Lrig3, Ckmt2, Cops7b, Prrg4, Nudt17, Tes, Mad2l1bp, Itih2, Myoc, Btnl2, Clec10a, Mbtd1, Dmrt1, Gjb6, C1ORF194, Adam29, Eng, Angptl7, Ciao2a, Cd209b, Osmr, Otop3, Uspl1, Kctd19, Spaca7,
Bst1

Down-regulated or lower (300):
Abhd8, Acly, Acp1, Actl6a, Agap1, Akr1b1, Alkbh1, Alpk2, Ankrd39, Anks3, Ap1ar, Apom, Apoo, Ark2c, Art4, Atg16l1, Atp6v1a, Auh, B3gat3, Bbs5, Bckdk, Bean1, Bex3, Birc2, Birc5,
Bmp10, Bmpr1b, Bpnt2, Brca2, C11ORF73, C15ORF57, C16ORF86, C20ORF194, C2ORF42, C4ORF46, Casc3, Ccdc122, Ccdc61, Ccdc86, Ccdc97, CCL3L3, Ccndbp1, Cdc37l1, Cela2a, Cep295nl, Chmp3, Chrna2, Chst10, Cln6, Cmpk1,
Commd10, Cops6, Cox6a1, Cpne1, Cpne3, Crybg2, Csnk1g2, Cspp1, Ctdp1, Cul4a, Cyb561d2, Dach2, Dcun1d5, Ddx18, Ddx47, Denr, Depdc7, Dgcr2, Dhrs13, Dip2c, Dmbx1, Dnaaf5, Dnajb4, Dnajb7, Dnd1,
Dram1, Drc3, Drc7, Dtwd2, Dusp9, Dync2li1, Ebi3, Ebpl, Eef1e1, Eid2b, Eif3d, Elovl6, Entpd5, Epm2a, Exosc4, Fads3, Fam170a, Fam53c, Fastkd2, Fbxo44, Fcna, Fhad1, Fig4, Fmnl3, Folr2,
Fpgs, Gabarap, Gadd45gip1, Galnt2, Gatad1, Ghrh, Gimap4, Gnb3, Golgb1, Grem1, Gucy1b1, H1f2, H2ac15, Hdac6, Hibch, Hoxb1, Hpcal1, Hsd17b10, Idua, Ift27, Ift81, Ing3, Ints12, Ipo5, Irf8,
Isg15, Itfg2, Katnal2, Kctd20, Kdm4d, Kif5c, Lcor, Lin28b, Lin7c, LOC100129361, Lpcat1, Lrrc27, Lrrc8d, Lsm10, Lsm14a, Lsm3, Mars2, Mbd3, Mcm3ap, Me2, Med23, Megf8, Mettl14, Mettl9, Mier2,
Mif, Minar1, Mob3a, Mgat2, Morn1, Mphosph9, Mrpl12, Mrpl13, Mrpl21, Mrpl9, Mrps2, Mrps23, Mrps25, Msh2, Msh4, Mto1, Mtor, Mttp, Myo10, Nagk, Nav1, Ncoa7, Ndufa7, Ndufb4, Nit2,
Nme2, Nme5, Notch4, Nrbp1, Nrg4, Nsun6, Nt5dc1, Ntaq1, Nucb2, Onecut1, Or4n5, Ostm1, Panx1, Pcyt1b, Pdcd6, Pfkfb3, Pigf, Pgrmc2, Phb1, Phlpp2, Phox2a, Plk3, Ppcdc, Ppp2ca, Prdm4,
Prkar2a, Prok2, Prpf18, Prss50, Psma5, Psmb4, Psmd13, Psmd8, Ptchd1, Ptdss1, Ptrh2, Purg, Pycr2, Rad18, Rala, Ralb, Rc3h1, Retreg1, Rev3l, Rhbdl3, Rida, Riox2, Rnaseh1, Rnf38, Rubcnl,
Scamp3, Scap, Septin3, Sirt4, Slc17a2, Slc25a36, Slc33a1, Slc5a1, Slc61a1, Slc7a5, Smu1, Snrpb2, Snx13, Socs5, Specc1l, Srd5a3, Srebf2, Srgap3, Srl, Srsf3, Ssr1, Stag2, Stard3nl, Stx3, Syce1,
Sync, TAS2R16, Tbc1d19, Tcp11l1, Tcta, Tctn2, Thoc5, Thumpd2, Tigd3, Tlx2, Tm2d1, Tmed3, Tmem121, Tmem185a, Tmem50a, TNFRSF10A, Tnpo1, Tor2a, Tpp2, Trappc4, Trarg1, Trim39, Trmt11, Tsc22d1, Tsn,
Tspan15, Ttc27, Ttc9c, Tyw3, Ube2d3, Ube2n, Ube2q2, Ubl5, Ubxn6, Uck1, Uso1, Usp32, Usp9x, Veph1, Vhl, Wdpcp, Xirp2, Xkr6, Yars2, Ythdc1, Zfp260, Zfp385b, Zfp628, Zfp879, ZNF208

Set: anterior pretectal nucleus, ventral superficial part
